Organism: Homo sapiens
Source: Rat Genome Database disease ontology annotations
Evidence codes: IAGP association of genotype and phenotype

Genes annotated directly (2):
- FARSB (phenylalanyl-tRNA synthetase subunit beta): IAGP from ClinVar; IAGP from OMIM; IAGP from ClinVar PMID:25741868; 1 more
- DLL1 (delta like canonical Notch ligand 1): IAGP from ClinVar PMID:25741868

Disease: Rajab Interstitial Lung Disease with Brain Calcifications 1
Identifier: DOID:9006686
Synonyms: DEVELOPMENTAL DELAY, SMALL STATURE, MICROCEPHALY, AND BRAIN CALCIFICATIONS; FARSB-RELATED CONDITION; NEDBLLA; NEURODEVELOPMENTAL DISORDER WITH BRAIN, LIVER, AND LUNG ABNORMALITIES; RILDBC1
Parent terms: is a microcephaly; is a Rajab Interstitial Lung Disease with Brain Calcifications; is a Growth Disorders
